ubiquitin ligase complex
Danio rerio, Gene Ontology annotations

A protein complex that includes a ubiquitin-protein ligase and enables ubiquitin protein ligase activity. The complex also contains other proteins that may confer substrate specificity on the complex.

Identifier: GO:0000151
Parent terms: is a intracellular protein-containing complex; is a transferase complex
Child terms with annotated genes: nuclear ubiquitin ligase complex (28); cytoplasmic ubiquitin ligase complex (1); cullin-RING ubiquitin ligase complex (110); HULC complex (1); GID complex (3); LUBAC complex (4)
Aspect: cellular component
Evidence codes: IBA biological aspect of ancestor; IC inferred by curator; IDA direct assay; IEA electronic annotation; ISS sequence or structural similarity

Genes annotated directly (6):
- rnf11b (ring finger protein 11b): part of, IBA; IEA
- mib1 (MIB E3 ubiquitin protein ligase 1): part of, IC PMID:15013799; IC PMID:17196985
- rnf168 (ring finger protein 168): part of, ISS; IEA
- crbn (cereblon): part of, IDA PMID:20223979
- rnf8 (ring finger protein 8, E3 ubiquitin protein ligase): part of, ISS; IBA; IEA
- rnf2 (ring finger protein 2): part of, IEA; IBA

Genes annotated directly: part of, IEA (6):
- rbbp6 (retinoblastoma binding protein 6)
- ube4a (ubiquitination factor E4A (UFD2 homolog, yeast))
- ubox5 (U-box domain containing 5)
- elob (elongin B)
- ube4b (ubiquitination factor E4B, UFD2 homolog (S. cerevisiae))
- stub1 (STIP1 homology and U-Box containing protein 1)

Genes annotated directly: part of, IBA (26):
si:ch211-278j3.3, rnf144ab, abtb1, fem1a, arih1l, LOC558876, ypel5, zmp:0000000524, ankib1a, rnf19b, si:ch211-284e13.9, ube3d, gid8b, rnf19a, arih1, amfrb, ubac1, rnf14, rnf144aa, asb12a, ubr3, si:ch211-212k18.15, gid8a, ubr1, rnf217,
fem1c

Further genes annotated to more specific terms (128):
ambra1a, ambra1b, amn1, anapc1, anapc10, anapc13, anapc15, anapc2, anapc4, anapc5, anapc7, asb11, babam2, bard1, bmi1a, bmi1b, cbx2, cbx7b, ccnf, cdc20, cdc26, cks2, cul2, cul3a, cul4a,
cul4b, cul5a, cul5b, dcaf10, dcaf12, dcaf13, dcaf15, dcaf17, dcaf6, dcaf8, dda1, ddb2, dmac2, dtl, enc1, fbxl15, fbxl16, fbxl20, fbxl3l, fbxl5, fbxl6, fbxl7, fbxl8, fbxo15, fbxo22,
fbxo25, fbxo4, fbxo44.1, fbxo45, fbxo48, fbxo9, fbxw11b, fzr1b, glmnb, ivns1abpa, ivns1abpb, kbtbd12, kbtbd8, kctd13, kctd17, keap1a, keap1b, klhl10a, klhl12, klhl13, klhl15, klhl17, klhl2, klhl20, klhl21,
klhl22, klhl24a, klhl25, klhl26, klhl29, klhl3, klhl35, klhl36, klhl38a, klhl38b, klhl40a, klhl40b, klhl41a, klhl41b, klhl5, klhl6, klhl7, lrrc41, mad2l2, maea, nccrp1, pcgf1, pcgf5a, pcgf5b, pef1,
phc2a, phc2b, phc3a, phc3b, ranbp10, ranbp9, rnf20, rnf31, sharpin, shrprbck1r, si:ch211-256e16.3, si:dkey-181m9.8, si:dkey-192l18.9, si:dkey-229b18.3, si:dkey-23n7.10, si:dkey-74k8.4, si:rp71-68n21.9, skp2, spop, spopla, spoplb, spsb4a, trpc4apb, ube2s, zswim5,
zswim8, zyg11, zyg11l
